# ZNF319 human tf ARCHS4 coexpression

Organism: Homo sapiens
Source: Enrichr library ARCHS4 TFs Coexp
Set type: genes whose expression correlates most with the named gene across public RNA-seq samples
Resource: http://amp.pharm.mssm.edu/archs4

Genes (299):
ABCA7, ABTB1, AC011753.6, AC017078.1, AC018755.18, AC019084.7, AC079767.3, AC133141.1, ADAM8, ADCY7, ADGRE3, ADGRE5, ADGRG3, AKNA, ALOX5, AMBRA1, AP5B1, APBB1IP, AQP9, ARAP1, ARHGAP27, ARHGAP30, ARHGAP4, ARHGAP45, ARHGAP9,
ARHGEF1, ARHGEF18, ARHGEF2, ARRB2, ATG16L2, ATP5PFP1, AVEN, BCL3, BCL6, C19orf38, C5AR1, CCDC88B, CCR3, CD300LB, CDC42SE1, CEACAM3, CFP, CHST15, CIC, CNIH2, CORO1A, COTL1, CSF2RB, CSF3R, CSK,
CTD-2651B20.2, CTD-3105H18.5, CTDSP1, CTSS, CXCR1, CXCR2, CYBA, CYBC1, CYTH1, CYTH4, DCAF15, DEF8, DENND3, DENND4B, DGCR2, DGKQ, DHX34, DOK3, DPEP2, DTX2, DXO, DYSF, EEF1B2P5, EFHD2, EHBP1L1,
EIF1P5, EML3, EVI2B, FAM157A, FAM53B, FAM78A, FBRS, FCGR2C, FCGR3A, FCGR3B, FFAR2, FGD3, FGR, FKBP8, FLOT2, FMNL1, FPR1, FPR2, FRAT1, FRAT2, GLT1D1, GMIP, GNAI2, GNB2, GPSM3,
GRB2, GRK2, GRK6, GRN, HCG27, HCK, HCLS1, HK3, HLA-A, HLA-B, HLA-C, HLA-E, HRH2, ICAM3, IGSF1, IL17RA, IMPDH1, INSM2, ITGAX, ITGB2, JADE2, JAML, KDM6B, KLF13, KLF2,
LAPTM5, LCP1, LFNG, LILRA1, LILRA6, LILRB2, LILRB3, LITAF, LRCH4, LRP10, LRRC25, LSM3P5, LSP1, LYN, MAP3K14, MAP3K3, MAPKAPK2, MBD6, MBOAT7, MED25, MGAT1, MIDN, MMP25, MNDA, MOB3A,
MPEG1, MPND, MSRB1, MTCO2P2, MXD1, MYD88, MYO1F, MYO9B, NADK, NBEAL2, NCF1, NCF1B, NCF1C, NCF2, NCF4, NFAM1, NHSL2, NLRC4, NLRP1, NOD2, OGFR, OR52K3P, OSCAR, P2RY13, PACS1,
PBX2, PDCD5P1, PHC2, PICALM, PIK3CD, PIK3R5, PILRA, PITPNM1, PKN1, PLCB2, PLEKHO2, PPM1M, PPP1R18, PPP1R9B, PPP6R1, PREX1, PRKCD, PRKD2, PRMT2IP, PROK2, PSTPIP1, PTAFR, PTPN6, PXN, R3HDM4,
RAB35, RAB43, RAB5C, RAC2, RARA, RASGRP4, RASSF2, RASSF5, RGS14, RHOG, RIN3, RIPOR2, RNF166, RNPEPL1, RP1-52D1.1, RP11-115D7.3, RP11-449H3.2, RP11-452K20.1, RP11-490D19.8, RP11-708H21.1, RP11-8P13.1, RP4-535B20.2, RP4-740C4.5, RP4-758J24.4, RPL6P8,
RPL7P2, RPS12P2, RPS24P16, RPS6KA1, RTL9, RTP1, RXRA, S1PR4, SAP25, SBNO2, SECTM1, SELPLG, SEMA4D, SETD1B, SH3BP1, SH3BP2, SH3BP5L, SHISA5, SHKBP1, SIGLEC14, SIGLEC5, SIGLEC9, SIPA1, SIRPB1, SIRPB2,
SLC12A9, SMAP2, SPI1, SSH2, STAT5B, STAT6, STK40, STXBP2, SUN2, TAGAP, TBC1D10C, TCIRG1, TFE3, TFEB, TGFB1, THEMIS2, TLR1, TLR2, TLR8, TMEM259, TNFRSF10C, TNFRSF14, TNFRSF1A, TNFRSF1B, TRAPPC14,
TREM1, TRIM25, TRMT1, TSC22D4, TTC21A, TXNIP, TYK2, TYMP, TYROBP, UBALD2, VASP, VNN2, VSIR, WAS, WDTC1, WIPF1, XPO6, YPEL3, ZBTB7B, ZDHHC18, ZNF467, ZNF710, ZNF865, ZYX
